microRNA set: trans-Golgi network membrane
Species: Homo sapiens
Database: miEAA, miRPathDB GO Cellular component mature

microRNAs (3):
hsa-miR-155-5p, hsa-miR-328-3p, hsa-miR-3978
